Organism: Homo sapiens
Source: TFLink, small- and large-scale evidence

Targets (807):
SYAP1, TRIM56, LCE1A, ATP5F1E, FAHD1, ADISSP, RAC3, MS4A6E, GHDC, SCYGR6, NAA60, CDH19, ZNF768, TEX36, CD180, MLF1, LIN28B, OR2D2, KAAG1, C3orf36, SF3B1, IDNK, LIMS1, OR2L2, STK38,
OR2F1, TERB2, B3GNT9, SETD1B, ZNF510, TMEM119, ECHS1, LRRC27, ZNF804B, INTS4, PTGIR, EML2, MUC5AC, ATOSB, P3R3URF, MOXD1, ITIH2, FDXACB1, ANP32E, XPO6, UQCC1, ERH, PRSS8, ZNF397, CCDC102A,
DGKH, ULK3, ELF2, RDH8, ZNF821, SNX24, CETP, UGT3A2, ZNF830, MSR1, HNRNPA0, KRT6C, SLITRK6, CDHR2, SLC25A18, KBTBD7, DTNBP1, OR13C8, TCHP, SLC25A22, ERICH2, PTTG2, BRD8, MYO1G, LOC102723971,
TRAPPC13, SRSF7, YWHAG, ZG16, ZNF345, KLHDC9, ZNF793, DYRK4, SMIM22, MFSD12, APOD, OSTF1, ANKRD55, HOXA5, LZTR1, CLSTN2, FHL1, DNLZ, ERRFI1, MPND, GATA2, LIN37, PAAT, PIGZ, ANXA1,
GCHFR, VASH2, OAS3, ABHD17C, GRAMD1B, IREB2, LEFTY2, SNAPC3, CCNT1, FERMT3, SANBR, KLF16, TMEM250, VSIG2, HSD17B1, CHD2, MBLAC2, ZXDC, OR52B4, MKRN3, ITGA8, CPT2, LONRF2, BLNK, NEURL1,
CCDC34, NAALAD2, TOP3B, LRRN4, SLC26A6, HDHD2, SLC6A4, LZIC, PPAN, TJP2, IFITM2, MX2, UBE2J1, SPR, EBAG9, RPS4X, IL31, FMO3, SNAPIN, EED, SLC3A2, OSGEP, PROP1, OR10AD1, C1D,
P3R3URF-PIK3R3, MRGPRX4, DPP9, CHLSN, GJA9, ALCAM, LRRC72, ARHGAP17, VPS26C, NAGLU, TIE1, PDE9A, TNFRSF21, RARA, SMO, APOB, RNF146, PIK3C2G, ZNF419, PGK1, PABPN1L, TTLL12, CALCOCO1, NUDT22, ACAP3,
PRDM4, TMEM245, CAPN13, CDH10, COA7, ADAMTS20, CARF, SAT1, PPP1R26, RNF44, ARMC5, NCAPG2, NCKIPSD, THNSL2, SCML1, UBE2QL1, ZNF682, TRPC1, IFIH1, LIPT2, MBNL3, RPL23, BRD7, AGO3, LARP1,
CFLAR, LIPE, MLEC, SLC6A6, GNL3, LPL, NECAP2, C15orf40, PAAF1, NELFCD, PYDC1, USP31, NCOA7, GTF2IRD1, LYRM7, ZNF610, RPGRIP1L, RWDD2A, FNBP4, TUBB4A, EMC7, TRMT2A, BTC, LAMB3, GPRC6A,
TLNRD1, BANF2, RBM28, PGAM1, CD8A, ATG2A, MYB, PGM3, ENOPH1, FUCA2, WDFY1, CHD8, HILPDA, OR6S1, ARHGEF18, HTR2C, LRRC8A, MANBA, NOS3, ULBP3, ADIPOQ, WDR25, RSL24D1, HSP90B1, ALG5,
ZNF770, UQCRC2, BHLHA15, LMOD1, CKAP2, MARCKS, SFT2D2, MTRNR2L1, CRABP2, STK11IP, THOP1, PRPS1L1, JPH1, ZNF256, DPY19L3, CHMP2B, SUSD3, RSF1, MTF2, EDN3, C2orf42, DHFR2, TUBA1A, CD83, NMNAT1,
RPS6KA2, SLC29A3, SMC3, TXNIP, CHMP5, PTF1A, HSPA2, PAFAH1B2, PEAK1, SLC7A13, GBA2, MAD2L1, ARGLU1, GSTA3, ERLIN1, ATF7-NPFF, MAP1S, NUCLEOLIN, SNF8, PPP4R3B, CELF2, SLC29A1, FEN1, XPO7, GEMIN6,
EZH2, CAPRIN1, CLCN7, THOC7, TNFSF10, CAP1, DUSP7, POLDIP3, SLC68A1, OSBP2, HNRNPC, TNIP1, SETMAR, OASL, HSPA4, HGF, FAM81B, KBTBD4, ZNF84, SHANK3, LZTFL1, CLDN22, ACP3, BFSP2, NINJ2,
TRAJ34, FAM177B, NMT1, ZNF41, ARMH1, LRRC63, NUDCD3, CNOT12, TTC19, AMELX, ZNF143, DMRTC2, ING4, CHAT, PIK3IP1, STT3A, DNAJA2, PLS1, ZNF3, CHKA, SAMD9, MARCHF4, TMT1B, SLC7A6OS, DDX54,
MCEE, ZNF699, NDRG4, VRK1, C1QTNF8, PRRC2C, GPAT4, EPB41L2, RUNX2, EP300, PCDH8, HTR4, GPSM1, TMEM147, OGN, USP9X, OR13C3, FOXN2, ICAM5, SAXO6, CCT2, DOK7, XDH, FUT1, PPIP5K2,
ICE2, UVRAG, UFSP2, MCOLN1, BOLA3, ADAT1, ECT2L, CLCN2, LRGUK, SMIM7, LDHB, PGAM5, UBAC2, PIM1, KDM2A, MOSPD3, BLOC1S6, ZSCAN16, SNX11, ASIC2, SNAP23, C10orf105, TPD52L2, BAZ1B, TRAK2,
MPG, UBE2L6, OFD1, FRMD7, ERCC4, SLCO3A1, RASA1, ACO2, ZNF253, RAB5IF, KAT5, LMAN1, RNASEK, DNMT1, NSMCE2, FAM53A, ANGPTL6, TTF1, SLC49A3, HEXIM1, RNASEK-C17orf49, UNC45A, YIF1A, TMPRSS12, PLOD3,
ZCCHC13, PES1, FAM131A, FBXL18, SLC16A8, NDUFA2, DNAL1, ST3GAL5, SART1, ZBTB6, RGN, NQO1, AIFM3, GZMA, GLYATL2, PTPN5, PROS1, TSSK6, CLEC12B, TMEM183A, RREB1, FOXH1, MSL1, SLIT1, PBDC1,
TRAJ20, LAMTOR2, KTN1, GIMAP8, FAXDC2, DNAJB1, USP8, ITPA, GRIN3A, AEN, ZNF157, NUDCD2, PDIA4, TMPRSS5, TLR4, SGPP2, PRMT7, CLDN9, B3GAT1, CFL1, NCAPD2, CRKL, RPGRIP1, FOXO4, KIF18B,
KLHL20, FADS2, BBOX1, RETREG1, DTL, FKBP2, NBPF1, HIKESHI, DNAI7, IFT88, OR1N1, CCDC183, IKBKB, POT1, FGF22, APH1B, PCSK6, VPS11, INTS5, ZNF827, KRTAP4-3, PATZ1, ADNP, C19orf73, CLN6,
FAM240B, TMEM170B, TXN2, CTU2, CTBP2, TRGV1, KDM5A, DIPK1A, CRY2, TOP2A, MAP3K1, PIK3R3, CHRDL2, THOC5, AK7, APCS, UCMA, FUT2, TUBB3, COX20, RNPEP, CCDC134, FTH1, MARS2, E2F8,
F8, ARHGAP45, LAD1, MRPS18A, CHRNA10, TGS1, CA7, ZNF140, ZNF146, NKX1-2, TMEM101, CBR4, ORC6, INAFM2, DTNB, FAM174B, SEPTIN11, SGTA, H4C1, XPA, TBATA, JAK3, OR5A2, YBX3, NFYA,
MAPK1, MED23, KHDRBS1, GLE1, NEO1, MRPS12, SLC35E4, FGFBP2, KLHL6, WNT8A, L3MBTL3, PSMA2, ERGIC3, OAZ2, ACVR1B, SNRPA, C2orf92, ZNF263, HLA-A, SPG7, PLEKHG4B, TEX35, ANAPC15, PGRMC2, HNRNPDL,
RTL4, OR5L1, FRMPD1, PPP1R16A, CGB7, APBB3, ID1, SMG8, TRAJ35, PHC1, AP4M1, BMS1, IL21, LCE6A, ITGA9, CEBPA, ZNF565, GORASP2, CPM, LCE3D, ARF3, LECT2, KIF21A, PTPRQ, TMEM106C,
TBC1D17, ZNF625-ZNF20, IDH3A, AAMDC, TBXAS1, IK, EML1, ACTMAP, RRAGA, SLC9C1, DHX36, CD2BP2, SPRR2D, ABCA8, CDIP1, RHAG, APTX, PBRM1, IL40, TEX54, ZNF195, ARSF, RABIF, COX19, AP5B1,
PHF5A, ZNF646, ZNF222, H1-7, CLLU1, CRYL1, SLC46A3, IKBKE, TOMM34, SHLD3, NUP88, TBC1D9B, MCM7, GPR37L1, APEX1, FKBP11, MEI4, CD70, LY75, SPAST, HOXD3, CCNB1IP1, CMTM2, MFAP5, RCSD1,
CEP95, ARL1, BNIP1, MTIF2, SOAT1, OGFRL1, TMTC3, LRRFIP1, VCPKMT, COLGALT1, TMEM151A, ATF7, CUEDC1, APOF, COL6A6, RBMX, IARS1, NFATC3, GPR62, COL5A3, U2AF1L4, PPIL1, DELE1, SCN4A, MYH9,
ST6GALNAC4, ZNF775, RANBP1, PLPP3, EEA1, NTN5, TRDMT1, ZNF730, RUSC1, TSSK1B, BEND4, ZNF562, OR8D2, EGR3, SLC37A3, ZNF747, OR10Q1, SHANK1, JMY, MANBAL, TMX2, L3HYPDH, ALDH1L2, TRAJ19, YTHDF3,
PMEL, RAB33A, GRIK1, GIT1, PIN4, CLINT1, FBXL19, CGA, MRPL47, BGN, MED12, CNBD2, FKBP7, ZNF43, ZNF625, ENKD1, AP3D1, ZNF507, PCDH20, GALNTL5, SUGP2, BUB3, ADCY3, MCM3AP, CILK1,
ZSCAN2, CEACAM19, IL33, CMPK1, PPA2, NSUN6, ZNF608, MED20, WNT11, EMP1, ANGPTL5, PGRMC1, PARP3, BAX, PGBD1, GUSB, APOA1, TRAV14DV4, PSMD7, LIM2, TMEM265, ERAL1, SERPINE2, AQP8, VGLL3,
ADAM19, SERINC4, SPMIP3, POLR1G, TRAPPC1, ZNF672, DLX2, TDG, TMPRSS11F, ZNF106, TPX2, PIK3CA, S1PR2, TEX56P, STK39, HMGB1, FGF6, RPH3A, CMAS, C16orf95, PLEKHA3, ST6GALNAC6, MTTP, AMTN, NEK6,
CCDC198, TP53AIP1, TNFSF14, FAM151A, CIMAP3, DDC, LCLAT1, A1BG, GPT2, TRMT10A, TAF8, NDUFB9, RIC1, MROH9, PRAM1, NIT2, ZNF829, RPUSD4, SPATA31E1, MORC3, ZNF221, TRAJ21, SYNCRIP, SFPQ, SOD1,
TAF1D, GPR156, RAB41, UQCRB, UBQLN4, UBAP2, CEP41

Transcription factor: SOX11 (SRY-box transcription factor 11)
